XAB2 (Homo sapiens): relations recorded in MSigDB transcription factor motif sets

XAB2 has its expression controlled by ELK1; ETS1; SP1.